Organism: Caenorhabditis elegans
Source: Alliance of Genome Resources curated wild-type expression

Genes expressed here (1):
- lin-12 (lin-12/Notch intracellular domain): (Nematoda Life Stage, in situ reporter) PMID:24512688

Further genes annotated to more specific terms (1):
sem-2

Structure: M.vlpaapa
Post-embryonic cell of pedigree M.vlpaapa, in hermaphrodite.
Identifier: WBbt:0008485
Parent terms: is a post-embryonic cell
Child terms with annotated genes: M.vlpaapa nucleus (1)
